Gene list: LSM4
Species: Homo sapiens
Database: Harmonizome dataset Pathway Commons Protein-Protein Interactions
Description: LSM4 homolog, U6 small nuclear RNA associated (S. cerevisiae). This gene encodes a member of the LSm family of RNA-binding proteins. LSm proteins form stable heteromers that bind specifically to the 3'-terminal oligo(U) tract of U6 snRNA and may play a role in pre-mRNA splicing by mediating U4/U6 snRNP formation. Alternatively spliced transcript variants encoding multiple isoforms have been observed for this gene. [provided by RefSeq, Nov 2011] (NCBI Entrez Gene Database, 25804)
Link: http://www.ncbi.nlm.nih.gov/gene/25804
Set type: interacting protein
Association: protein-protein associations from low-throughput or high-throughput protein-protein interaction data
Measurement: association by data aggregation

Genes (361):
RAD23A, SART1, XAB2, CSDE1, RPL26L1, SRSF7, PSPC1, YBX3, UPF1, QARS, EDC4, RPL8, ELAVL1, HNRNPH3, SRBD1, DDX47, DDX1, KPNA2, NXF1, TSLIG3A, LSM7, RBM39, NRF1, C19orf53, DHX38,
FBL, TFIP11, RPL24, PABPC4, RBM22, DCP1A, PPIB, MEPCE, ISY1, RSRC1, RUVBL1, RPL6, UBC, GEMIN2, RBMX, MYH4, HNRNPDL, MSI2, KDM5B, CAPRIN1, ALYREF, RMI2, TOP1, AAR2, LSM6,
G3BP2, CSTF3, PRPF31, ILF3, USP39, MTR, SF3B2, RBM14, RPL26, RPL35, PARP1, SNRPN, EIF3A, DDX39B, KCNAB2, LARS1, DAZAP1, RBM42, RBM15, TOE1, RARS1, HNRNPA2B1, SNRPD2, GTF2I, HNF4A,
SART3, VAC14, CPSF2, RPS4X, PRPF4, RPS15A, RTCA, SF3B1, WWOX, EAPP, HNRNPA3, PFDN6, KHSRP, HSDL2, PUF60, CPSF6, RUVBL2, HNRNPR, DECR1, PTBP1, DBR1, PRP4K, EDC3, VSIG8, BCAS2,
EIF3I, TTC27, PFDN5, SND1, CPSF7, PRMT1, TIA1, C9orf78, SYMPK, SNU13, SSB, POLRMT, MATR3, TAF15, LRRC15, NMI, U2AF2, SREK1, TSLIG2, ADSL, DHX37, DCP2, POLD3, POLD2, RNMT,
TRIM25, SGTA, RBM27, SCAF11, ACLY, RPS17, YBX1, SNRPG, CRNKL1, PTBP3, MYH2, PGAM2, USP15, ALDOA, XRCC6, TSLIG3B, RNF40, CCAR1, HUWE1, ERI1, RPL36A, SRP14, RPL17, KHDRBS1, PYROXD1,
SLIRP, CIRBP, POLR2E, DDX6, PSMD11, PLEKHA5, HNRNPM, PAXBP1, LGALS7B, DDX21, U2AF1, LSM2, DUS3L, TRMT61A, MTREX, ZC3HAV1, PPIL1, SNW1, RMP64, TCEA2, FRG1, VBP1, FUS, MTDH, RPL27A,
SMIM14, CD2BP2, EWSR1, RPL23A, RPS23, CSTF1, XRCC5, NUCLEOLIN, SNRNP40, TUT1, CPSF1, RPS10, CRYZ, HNRNPA0, CALML3, HNRNPF, SUB1, IGF2BP3, RAVER1, PRPF8, HNRNPK, HSD17B4, SNRNP200, QKI, SLC22A2,
LDHA, RTRAF, G3BP1, POLR3C, CALCOCO2, PFDN1, TXN, POLD1, IGF2BP1, MPO, KRT33B, LSM3, GTF2B, LSM14A, CCDC12, RPS9, RBM26, STRAP, USP4, EFTUD2, RPS14, SF1, RPS7, PRKDC, SNRPB,
HSPA8, PPIE, PPIP5K1, EXOSC6, DHRS2, HNRNPA1, RECQL, SELENBP1, DDX3X, WDR44, PRPF18, RHOXF2, EHHADH, PRPF3, THRAP3, SMU1, GPHN, DHX8, DDX5, RPS13, SNRPD1, COX5B, PABPC1, CWF19L1, KRT31,
LIN28B, EIF3M, XRN1, RPL23, RPS6, TXNL4A, MSH2, PFDN4, TSSC4, BCLAF1, KARS1, FUBP1, PCBP1, SRP9, HNRNPU, PRPF19, TIAL1, AKAP7, EIF3E, RPS3, SYNCRIP, ECD, NUDT21, KRT85, RPS2,
RPS24, EPRS1, RPL22, RPS4Y2, N4BP2L2, HSPA9, CKB, IARS1, LARP1, CWC15, HNRNPD, USP10, A1CF, DHX35, DCP1B, POLR3A, RPF2, PCBP2, RPS28, SRSF11, CDC5L, LSM1, EIF4E2, RPL38, SERBP1,
ZNHIT2, FUBP3, PRPF6, SMN2, AQR, TRMT6, HNRNPLL, NONO, HNRNPL, NCDN, DHX15, TUBB, KRT81, DDX23, SSBP1, SNRPE, RPS11, SNRPD3, PECR, EIF4H, SYNE1, KRT34, PLRG1, EXOSC4, RPL31,
SFPQ, IGF2BP2, PPIH, GEMIN5, SRSF3, LARP4B, LRPPRC, HDLBP, CMSS1, SYF2, SNRNP27, DARS1, RPL37, SMARCAL1, RPS18, CELF2, ILF2, RASAL3, HNRNPUL1, RPS26, LSM5, EIF3C, RRP15, AIMP2, RPS25,
CAMK2G, PABPN1, HNRNPAB, NME4, RTCB, TARDBP, ERH, NAA38, HNRNPH1, FABP4, DHX9
